Disease: Neonatal Zinc Deficiency due to Low Breast Milk Zinc
Species: Homo sapiens
Database: Rat Genome Database disease ontology annotations
Identifier: DOID:9003336
Synonyms: TNZD; transient neonatal zinc deficiency
Parent terms: is a Zinc Deficiency; is a Growth Disorders
Evidence codes: EXP inferred from experiment; IAGP association of genotype and phenotype

Genes annotated directly (1):
- SLC30A2 (solute carrier family 30 member 2): EXP from CTD PMID:17065149; IAGP from ClinVar; IAGP from OMIM; 2 more
